# positive regulation of telomere maintenance via semi-conservative replication

Organism: Schizosaccharomyces pombe
Source: Gene Ontology annotations
Aspect: biological process
Evidence codes: IMP mutant phenotype

Any process that activates or increases the frequency, rate or extent of the semi-conservative replication of telomeric DNA.

Genes annotated directly (1):
- ssu72 (RNA polymerase II CTD phosphatase Ssu72): involved in, IMP PMID:30796050

Identifier: GO:0032215
Synonyms: up regulation of telomere maintenance via semi-conservative replication; up-regulation of telomere maintenance via semi-conservative replication; upregulation of telomere maintenance via semi-conservative replication
Parent terms: is a positive regulation of telomere maintenance; is a regulation of telomere maintenance via semi-conservative replication; is a positive regulation of cell cycle process
Regulates: positively regulates telomere maintenance via semi-conservative replication
